# diffuse idiopathic skeletal hyperostosis

Organism: Mus musculus
Source: Alliance of Genome Resources disease annotations
Evidence codes: TAS traceable author statement

A calcinosis that is the calcification or a bony hardening of ligaments in areas where they attach to your spine.

Associated genes (1):
- Slc29a1 (solute carrier family 29 (nucleoside transporters), member 1): implicated, TAS (Slc29a1<tm1Msg>) PMID:27237608

Identifier: DOID:6652
Synonyms: ankylosing vertebral hyperostosis with tylosis; DISH; disseminated idiopathic skeletal hyperostosis; Forestier's Disease; Forestier disease; Forestier Rotes disease
Parent terms: is a calcinosis; is a hyperostosis; is a Spinal Osteophytosis
